Organism: Homo sapiens
Source: Enrichr library Phosphatase Substrates from DEPOD
Set type: substrates of a phosphatase
Resource: http://www.koehn.embl.de/depod/

Genes (12):
- CDC25B (cell division cycle 25B)
- KIF23 (kinesin family member 23)
- USP6NL (USP6 N-terminal like)
- TP53 (tumor protein p53)
- CDKN1B (cyclin dependent kinase inhibitor 1B)
- MAPK6 (mitogen-activated protein kinase 6)
- CDH1 (cadherin 1)
- CDC25A (cell division cycle 25A)
- INCENP (inner centromere protein)
- SIRT2 (sirtuin 2)
- IREB2 (iron responsive element binding protein 2)
- KMT5A (lysine methyltransferase 5A)

Gene list: CDC14A
